TP73 (tumor protein p73)
Homo sapiens, TransmiR v3, ChIP-seq

Level 1: binding at a predicted promoter (100):
- hsa-mir-10526
- hsa-mir-4688
- hsa-mir-1205
- hsa-mir-5689
- hsa-mir-612
- hsa-mir-8067
- hsa-mir-125b-1
- hsa-mir-7706
- hsa-mir-3171
- hsa-mir-1184-1
- hsa-mir-3972
- hsa-mir-4655
- hsa-mir-4712
- hsa-mir-503
- hsa-mir-1908
- hsa-mir-6815
- hsa-mir-7850
- hsa-mir-4713
- hsa-mir-452
- hsa-mir-1207
- hsa-mir-1252
- hsa-mir-6872
- hsa-mir-4774
- hsa-mir-1208
- hsa-mir-4420
- hsa-mir-491
- hsa-mir-34b
- hsa-mir-1179
- hsa-mir-10527
- hsa-mir-3143
- hsa-mir-29b-2
- hsa-mir-4640
- hsa-mir-149
- hsa-mir-6799
- hsa-mir-6732
- hsa-mir-12125
- hsa-mir-6886
- hsa-mir-7159
- hsa-mir-484
- hsa-mir-3140
- hsa-mir-1324
- hsa-mir-11401
- hsa-mir-7848
- hsa-mir-1206
- hsa-mir-4511
- hsa-mir-6755
- hsa-mir-3648-2
- hsa-mir-224
- hsa-mir-29c
- hsa-mir-6842
- hsa-mir-34c
- hsa-mir-3922
- hsa-mir-424
- hsa-mir-6889
- hsa-mir-34a
- hsa-mir-6730
- hsa-mir-5003
- hsa-mir-4296
- hsa-mir-1284
- hsa-mir-2052
- hsa-mir-3165
- hsa-mir-5007
- hsa-mir-548l
- hsa-mir-190b
- hsa-mir-616
- hsa-mir-4736
- hsa-mir-663a
- hsa-mir-4518
- hsa-mir-10396a
- hsa-mir-6829
- hsa-mir-9902-2
- hsa-mir-4263
- hsa-mir-7-2
- hsa-mir-4506
- hsa-mir-606
- hsa-mir-6871
- hsa-mir-603
- hsa-mir-5690
- hsa-mir-1587
- hsa-mir-6785
- hsa-mir-4492
- hsa-mir-101-2
- hsa-mir-28
- hsa-mir-4737
- hsa-mir-586
- hsa-mir-4691
- hsa-mir-548j
- hsa-mir-639
- hsa-mir-3178
- hsa-mir-7151
- hsa-mir-3919
- hsa-mir-7113
- hsa-mir-6762
- hsa-mir-4669
- hsa-mir-6506
- hsa-mir-4758
- hsa-mir-7855
- hsa-mir-12136
- hsa-mir-6860
- hsa-mir-6509

Level 2: binding at a promoter supported by high-throughput data (19):
hsa-mir-6723, hsa-mir-1910, hsa-mir-100, hsa-mir-711, hsa-mir-6797, hsa-mir-582, hsa-mir-3191, hsa-mir-4664, hsa-mir-1204, hsa-mir-548y, hsa-mir-107, hsa-mir-4485, hsa-let-7a-2, hsa-mir-1248, hsa-mir-4451, hsa-mir-340, hsa-mir-2117, hsa-mir-4738, hsa-mir-5692b
